MP_DISORGANIZED_RETINA_OUTER_NUCLEAR_LAYER
Mus musculus, MSigDB 2026.2.Mm, Mammalian Phenotype Ontology

derangement of the normal pattern of the retinal layer that contains the nuclei and cell bodies of rods and cones

Exact source: MP:0008516

Members (16):
- Lrp5 (low density lipoprotein receptor-related protein 5)
- Nr2e1 (nuclear receptor subfamily 2, group E, member 1)
- Mfsd2a (MFSD2 lysolipid transporter A, lysophospholipid)
- Lgr4 (leucine-rich repeat-containing G protein-coupled receptor 4)
- Rs1 (retinoschisis (X-linked, juvenile) 1 (human))
- Sod1 (superoxide dismutase 1, soluble)
- Nr2e3 (nuclear receptor subfamily 2, group E, member 3)
- Prph2 (peripherin 2)
- Rho (rhodopsin)
- Asic3 (acid-sensing ion channel 3)
- C3ar1 (complement component 3a receptor 1)
- Rpl24 (ribosomal protein L24)
- Map1b (microtubule-associated protein 1B)
- Crx (cone-rod homeobox)
- Sirt1 (sirtuin 1)
- Cd36 (CD36 molecule)
